# rno-miR-344a-3p

Organism: Rattus norvegicus
Source: miRDB v6.0
Method: targets predicted by MirTarget, scored from 50 to 100; a score above 80 is most likely real

Predicted targets, score 80 to 90 (13):
Atp11a, Stau1, Srsf10, Arhgap24, Pcdhb9, Lsm12, Mgat4a, Nexmif, Grpel2, Mrs2, Clcn3, Dmgdh, Ikbkb

Predicted targets, score 90 to 100 (2):
- Taf1 (TATA-box binding protein associated factor 1)
- Esrrg (estrogen-related receptor gamma)
